hsa-miR-142-3p (part 1 of 2)
Homo sapiens, DIANA-TarBase v9

Targets supported by HITS-CLIP (86):
- PDE8B (phosphodiesterase 8B)
- SOX6 (SRY-box transcription factor 6)
- ZNF521 (zinc finger protein 521)
- ELOVL6 (ELOVL fatty acid elongase 6)
- SYNJ2 (synaptojanin 2)
- SEMA4G (semaphorin 4G)
- EPHA7 (EPH receptor A7)
- DOK6 (docking protein 6)
- H2BC13 (H2B clustered histone 13)
- RGS17 (regulator of G protein signaling 17)
- WSB2 (WD repeat and SOCS box containing 2)
- VPS28 (VPS28 subunit of ESCRT-I)
- TAF2 (TATA-box binding protein associated factor 2)
- MRTFB (myocardin related transcription factor B)
- DNAJC13 (DnaJ heat shock protein family (Hsp40) member C13)
- KCNQ5 (potassium voltage-gated channel subfamily Q member 5)
- DTNA (dystrobrevin alpha)
- HAPLN4 (hyaluronan and proteoglycan link protein 4)
- WNK2 (WNK lysine deficient protein kinase 2)
- SOX11 (SRY-box transcription factor 11)
- HEBP2 (heme binding protein 2)
- ASXL3 (ASXL transcriptional regulator 3)
- KDM3A (lysine demethylase 3A)
- CPEB3 (cytoplasmic polyadenylation element binding protein 3)
- STAU2 (staufen double-stranded RNA binding protein 2)
- CNGB3 (cyclic nucleotide gated channel subunit beta 3)
- CIT (citron rho-interacting serine/threonine kinase)
- FASTKD2 (FASTK mitochondrial RNA regulator 2)
- NCOA6 (nuclear receptor coactivator 6)
- MXI1 (MAX interactor 1, dimerization protein)
- LOC128031833 (uncharacterized LOC128031833)
- PCDH19 (protocadherin 19)
- GNAI1 (G protein subunit alpha i1)
- BMPR2 (bone morphogenetic protein receptor type 2)
- MRPS22 (mitochondrial ribosomal protein S22)
- NEUROD6 (neuronal differentiation 6)
- POGZ (pogo transposable element derived with ZNF domain)
- WDFY3 (WD repeat and FYVE domain containing 3)
- BBIP1 (BBSome interacting protein 1)
- ZFHX3 (zinc finger homeobox 3)
- FOXN2 (forkhead box N2)
- MAP3K1 (mitogen-activated protein kinase kinase kinase 1)
- PLXNA2 (plexin A2)
- STK35 (serine/threonine kinase 35)
- IGSF9B (immunoglobulin superfamily member 9B)
- CEP97 (centrosomal protein 97)
- USP37 (ubiquitin specific peptidase 37)
- ITPR2 (inositol 1,4,5-trisphosphate receptor type 2)
- FAM135A (family with sequence similarity 135 member A)
- ZNF609 (zinc finger protein 609)
- CMBL (carboxymethylenebutenolidase homolog)
- SCFD1 (sec1 family domain containing 1)
- INPP4B (inositol polyphosphate-4-phosphatase type II B)
- TBC1D9 (TBC1 domain family member 9)
- MICAL3 (microtubule associated monooxygenase, calponin and LIM domain containing 3)
- MTF1 (metal regulatory transcription factor 1)
- STIM1 (stromal interaction molecule 1)
- DR1 (down-regulator of transcription 1)
- H2BC7 (H2B clustered histone 7)
- FNDC5 (fibronectin type III domain containing 5)
- TOB2 (transducer of ERBB2, 2)
- MAPK8IP3 (mitogen-activated protein kinase 8 interacting protein 3)
- EPHA4 (EPH receptor A4)
- HERC1 (HECT and RLD domain containing E3 ubiquitin protein ligase family member 1)
- UQCC1 (ubiquinol-cytochrome c reductase complex assembly factor 1)
- SCUBE3 (signal peptide, CUB domain and EGF like domain containing 3)
- UBR2 (ubiquitin protein ligase E3 component n-recognin 2)
- KHNYN (KH and NYN domain containing)
- PDS5B (PDS5 cohesin associated factor B)
- MYOF (myoferlin)
- PRORP (protein only RNase P catalytic subunit)
- ARRDC3 (arrestin domain containing 3)
- R3HDM2 (R3H domain containing 2)
- FNBP1L (formin binding protein 1 like)
- GABBR2 (gamma-aminobutyric acid type B receptor subunit 2)
- LONRF1 (LON peptidase N-terminal domain and ring finger 1)
- RRAGD (Ras related GTP binding D)
- ENSG00000258790
- ZNF254 (zinc finger protein 254)
- DPYD (dihydropyrimidine dehydrogenase)
- CPNE4 (copine 4)
- H2BC5 (H2B clustered histone 5)
- ENSG00000291314
- CDKAL1 (CDKAL1 threonylcarbamoyladenosine tRNA methylthiotransferase)
- CHL1 (cell adhesion molecule L1 like)
- BTN2A1 (butyrophilin subfamily 2 member A1)

Targets supported by HITS-CLIP, Microarrays (2):
- ARL15 (ARF like GTPase 15)
- CALCOCO2 (calcium binding and coiled-coil domain 2)

Targets supported by HITS-CLIP, Microarrays, PAR-CLIP (4):
- CCNJ (cyclin J)
- RBM47 (RNA binding motif protein 47)
- UBE2W (ubiquitin conjugating enzyme E2 W)
- TAOK1 (TAO kinase 1)

Targets supported by HITS-CLIP, Microarrays, PAR-CLIP, RNA-Seq (1):
- EDEM3 (ER degradation enhancing alpha-mannosidase like protein 3)

Targets supported by HITS-CLIP, Microarrays, PAR-CLIP, RNA-Seq, qCLASH (1):
- NCKAP1 (NCK associated protein 1)

Targets supported by HITS-CLIP, Microarrays, PAR-CLIP, RNA-Seq, sRNA-Seq (6):
MMGT1, YES1, CFL2, MRFAP1, RHEB, MORF4L2

Targets supported by HITS-CLIP, Microarrays, RNA-Seq (1):
- TGFBR1 (transforming growth factor beta receptor 1)

Targets supported by HITS-CLIP, Microarrays, RNA-Seq, qCLASH, sRNA-Seq (1):
- ARF4 (ARF GTPase 4)

Targets supported by HITS-CLIP, Microarrays, RNA-Seq, sRNA-Seq (1):
- RAB1A (RAB1A, member RAS oncogene family)

Targets supported by HITS-CLIP, Microarrays, sRNA-Seq (1):
PSMD12

Targets supported by HITS-CLIP, PAR-CLIP (47):
- NR3C1 (nuclear receptor subfamily 3 group C member 1)
- KDM6A (lysine demethylase 6A)
- EPC2 (enhancer of polycomb 2)
- ATF7IP (activating transcription factor 7 interacting protein)
- NFAT5 (nuclear factor of activated T cells 5)
- BRD4 (bromodomain containing 4)
- KIFBP (kinesin family binding protein)
- DOCK4 (dedicator of cytokinesis 4)
- MBNL1 (muscleblind like splicing regulator 1)
- GBF1 (golgi brefeldin A resistant guanine nucleotide exchange factor 1)
- ASH1L (ASH1 like histone lysine methyltransferase)
- SLC1A3 (solute carrier family 1 member 3)
- NFE2L2 (NFE2 like bZIP transcription factor 2)
- IER5 (immediate early response 5)
- CPEB2 (cytoplasmic polyadenylation element binding protein 2)
- ZNF267 (zinc finger protein 267)
- SPTBN1 (spectrin beta, non-erythrocytic 1)
- H2BC21 (H2B clustered histone 21)
- FAT1 (FAT atypical cadherin 1)
- NSD2 (nuclear receptor binding SET domain protein 2)
- RELCH (RAB11 binding and LisH domain, coiled-coil and HEAT repeat containing)
- SPRED2 (sprouty related EVH1 domain containing 2)
- LMO3 (LIM domain only 3)
- DMTF1 (cyclin D binding myb like transcription factor 1)
- MAML2 (mastermind like transcriptional coactivator 2)
- ZBED6 (zinc finger BED-type containing 6)
- PSD3 (pleckstrin and Sec7 domain containing 3)
- ANKRD11 (ankyrin repeat domain 11)
- ABL1 (ABL proto-oncogene 1, non-receptor tyrosine kinase)
- HYCC2 (hyccin PI4KA lipid kinase complex subunit 2)
- EVI5 (ecotropic viral integration site 5)
- HCFC2 (host cell factor C2)
- FBN1 (fibrillin 1)
- ARHGAP5 (Rho GTPase activating protein 5)
- MBD5 (methyl-CpG binding domain protein 5)
- INPP5F (inositol polyphosphate-5-phosphatase F)
- PCGF5 (polycomb group ring finger 5)
- CCDC88A (coiled-coil and HOOK domain protein 88A)
- CDK19 (cyclin dependent kinase 19)
- RICTOR (RPTOR independent companion of MTOR complex 2)
- ZBTB20 (zinc finger and BTB domain containing 20)
- AMMECR1L (AMMECR1 like)
- TNRC6B (trinucleotide repeat containing adaptor 6B)
- AGFG1 (ArfGAP with FG repeats 1)
- IPMK (inositol polyphosphate multikinase)
- TNKS (tankyrase)
- SESN3 (sestrin 3)

Targets supported by HITS-CLIP, PAR-CLIP, RNA-Seq (7):
DOLK, HMGA2, STAM2, TFG, TMEM59, UGCG, UTRN

Targets supported by HITS-CLIP, PAR-CLIP, RNA-Seq, qCLASH (3):
PPP1R2, WASL, ZNF367

Targets supported by HITS-CLIP, PAR-CLIP, RNA-Seq, qCLASH, sRNA-Seq (4):
- IPO7 (importin 7)
- RAC1 (Rac family small GTPase 1)
- CUL5 (cullin 5)
- PICALM (phosphatidylinositol binding clathrin assembly protein)

Targets supported by HITS-CLIP, PAR-CLIP, RNA-Seq, sRNA-Seq (3):
- EML4 (EMAP like 4)
- SRSF9 (serine and arginine rich splicing factor 9)
- CSE1L (chromosome segregation 1 like)

Targets supported by HITS-CLIP, PAR-CLIP, qCLASH (3):
- SMG1 (SMG1 nonsense mediated mRNA decay associated PI3K related kinase)
- SLC44A1 (solute carrier family 44 member 1)
- HECTD1 (HECT domain E3 ubiquitin protein ligase 1)

Targets supported by HITS-CLIP, PAR-CLIP, qCLASH, sRNA-Seq (3):
CDC5L, HNRNPD, YWHAE

Targets supported by HITS-CLIP, PAR-CLIP, sRNA-Seq (30):
- APP (amyloid beta precursor protein)
- BCLAF1 (BCL2 associated transcription factor 1)
- CHD1 (chromodomain helicase DNA binding protein 1)
- CLTC (clathrin heavy chain)
- ERLIN1 (ER lipid raft associated 1)
- FAR1 (fatty acyl-CoA reductase 1)
- FKBP3 (FKBP prolyl isomerase 3)
- FNDC3A (fibronectin type III domain containing 3A)
- HUWE1 (HECT, UBA and WWE domain containing E3 ubiquitin protein ligase 1)
- LAP3 (leucine aminopeptidase 3)
- LARP4 (La ribonucleoprotein 4)
- MTIF3 (mitochondrial translational initiation factor 3)
- MTREX (Mtr4 exosome RNA helicase)
- PLK4 (polo like kinase 4)
- PPA2 (inorganic pyrophosphatase 2)
- RBM12 (RNA binding motif protein 12)
- SAR1A (secretion associated Ras related GTPase 1A)
- SLC25A3 (solute carrier family 25 member 3)
- SNX3 (sorting nexin 3)
- TNPO1 (transportin 1)
- TRAP1 (TNF receptor associated protein 1)
- TRIM33 (tripartite motif containing 33)
- UBE2E1 (ubiquitin conjugating enzyme E2 E1)
- USP5 (ubiquitin specific peptidase 5)
- WAC (WW domain containing adaptor with coiled-coil)
- YWHAQ (tyrosine 3-monooxygenase/tryptophan 5-monooxygenase activation protein theta)
- ZBTB18 (zinc finger and BTB domain containing 18)
- ZFAND5 (zinc finger AN1-type containing 5)
- ZNF281 (zinc finger protein 281)
- ZNF644 (zinc finger protein 644)

Targets supported by HITS-CLIP, RNA-Seq (3):
SCARB2, ITGB8, SLC30A1

Targets supported by HITS-CLIP, qCLASH (2):
SPRED1, TXNDC17

Targets supported by HITS-CLIP, qCLASH, sRNA-Seq (2):
- SLF2 (SMC5/6 complex localization factor 2)
- TM9SF2 (transmembrane 9 superfamily member 2)

Targets supported by HITS-CLIP, sRNA-Seq (23):
- CAPZA1 (capping actin protein of muscle Z-line subunit alpha 1)
- H2BC12 (H2B clustered histone 12)
- PUM2 (pumilio RNA binding family member 2)
- RPS6KB1 (ribosomal protein S6 kinase B1)
- ABCD3 (ATP binding cassette subfamily D member 3)
- CBX1 (chromobox 1)
- CAPN2 (calpain 2)
- ZMYM4 (zinc finger MYM-type containing 4)
- OSBP (oxysterol binding protein)
- DDX1 (DEAD-box helicase 1)
- MTDH (metadherin)
- ZZZ3 (zinc finger ZZ-type containing 3)
- MARCHF7 (membrane associated ring-CH-type finger 7)
- CTNNAL1 (catenin alpha like 1)
- YOD1 (YOD1 deubiquitinase)
- MAPK1 (mitogen-activated protein kinase 1)
- NRBF2 (nuclear receptor binding factor 2)
- MID1 (midline 1)
- TUG1 (taurine up-regulated 1)
- RAB5A (RAB5A, member RAS oncogene family)
- DCTN1 (dynactin subunit 1)
- YWHAB (tyrosine 3-monooxygenase/tryptophan 5-monooxygenase activation protein beta)
- PARP2 (poly(ADP-ribose) polymerase 2)

Targets supported by Luciferase Reporter Assay (3):
ABCG2 FLT1 PROM1

Targets supported by Luciferase Reporter Assay, Microarrays, Western Blot, qPCR (1):
BMAL1

Targets supported by Luciferase Reporter Assay, PAR-CLIP (1):
CCNT2

Targets supported by Luciferase Reporter Assay, PAR-CLIP, sRNA-Seq (1):
- TAB2 (TGF-beta activated kinase 1 (MAP3K7) binding protein 2)

Targets supported by Luciferase Reporter Assay, RNA-Seq (1):
- LGR5 (leucine rich repeat containing G protein-coupled receptor 5)

Targets supported by Microarrays (76):
- ABCC9 (ATP binding cassette subfamily C member 9)
- AGBL2 (AGBL carboxypeptidase 2)
- AGTR2 (angiotensin II receptor type 2)
- ALAD (aminolevulinate dehydratase)
- APOBEC3C (apolipoprotein B mRNA editing enzyme catalytic subunit 3C)
- ARL10 (ARF like GTPase 10)
- ARL14EP (ARF like GTPase 14 effector protein)
- ARL6IP6 (ARF like GTPase 6 interacting protein 6)
- BMP8A (bone morphogenetic protein 8a)
- BRMS1L (BRMS1 like transcriptional repressor)
- C11orf16 (chromosome 11 open reading frame 16)
- C2 (complement C2)
- C4BPB (complement component 4 binding protein beta)
- C9orf72 (C9orf72-SMCR8 complex subunit)
- CA5B (carbonic anhydrase 5B)
- CDC6 (cell division cycle 6)
- CLEC4D (C-type lectin domain family 4 member D)
- CRH (corticotropin releasing hormone)
- CXADR (CXADR cell adhesion molecule)
- DOCK10 (dedicator of cytokinesis 10)
- ENSG00000258677
- ETNK2 (ethanolamine kinase 2)
- EVI2B (ecotropic viral integration site 2B)
- FAM209A (family with sequence similarity 209 member A)
- FBXO3 (F-box protein 3)
- GPC4 (glypican 4)
- HOXA13 (homeobox A13)
- HSFY2 (heat shock transcription factor Y-linked 2)
- IFT38 (intraflagellar transport 38)
- INCENP (inner centromere protein)
- INSIG2 (insulin induced gene 2)
- IRF2BP1 (interferon regulatory factor 2 binding protein 1)
- KCND3 (potassium voltage-gated channel subfamily D member 3)
- KCTD12 (potassium channel tetramerization domain containing 12)
- KRTAP4-5 (keratin associated protein 4-5)
- MESP2 (mesoderm posterior bHLH transcription factor 2)
- MRGPRX1 (MAS related GPR family member X1)
- MROH7 (maestro heat like repeat family member 7)
- NAP1L2 (nucleosome assembly protein 1 like 2)
- NEFH (neurofilament heavy chain)
- NR2C1 (nuclear receptor subfamily 2 group C member 1)
- NSFL1C (NSFL1 cofactor)
- PCDHB14 (protocadherin beta 14)
- PCDHGA10 (protocadherin gamma subfamily A, 10)
- PCDHGA2 (protocadherin gamma subfamily A, 2)
- PCMTD2 (protein-L-isoaspartate (D-aspartate) O-methyltransferase domain containing 2)
- PITPNC1 (phosphatidylinositol transfer protein cytoplasmic 1)
- PPP2R2C (protein phosphatase 2 regulatory subunit Bgamma)
- RAB40B (RAB40B, member RAS oncogene family)
- RAN (RAN, member RAS oncogene family)
- RGS5 (regulator of G protein signaling 5)
- RNF170 (ring finger protein 170)
- RRM2B (ribonucleotide reductase regulatory TP53 inducible subunit M2B)
- SECISBP2 (SECIS binding protein 2)
- SH2D1A (SH2 domain containing 1A)
- SIGLEC10 (sialic acid binding Ig like lectin 10)
- SLC17A5 (solute carrier family 17 member 5)
- SLC33A2 (solute carrier family 33 member 2)
- SPMIP4 (sperm microtubule inner protein 4)
- ST6GALNAC1 (ST6 N-acetylgalactosaminide alpha-2,6-sialyltransferase 1)
- STX12 (syntaxin 12)
- SYT4 (synaptotagmin 4)
- TAS2R7 (taste 2 receptor member 7)
- TLCD5 (TLC domain containing 5)
- TNIP3 (TNFAIP3 interacting protein 3)
- TPSG1 (tryptase gamma 1)
- TRIM36 (tripartite motif containing 36)
- TSPYL1 (TSPY like 1)
- TUBAL3 (tubulin alpha like 3)
- UGT2B17 (UDP glucuronosyltransferase family 2 member B17)
- VSIG1 (V-set and immunoglobulin domain containing 1)
- ZNF236 (zinc finger protein 236)
- ZNF432 (zinc finger protein 432)
- ZNF608 (zinc finger protein 608)
- ZNF701 (zinc finger protein 701)
- ZNF816 (zinc finger protein 816)

Targets supported by Microarrays, PAR-CLIP (6):
- ARHGAP12 (Rho GTPase activating protein 12)
- ARID5B (AT-rich interaction domain 5B)
- SLC37A3 (solute carrier family 37 member 3)
- DNAJB4 (DnaJ heat shock protein family (Hsp40) member B4)
- MAN1A2 (mannosidase alpha class 1A member 2)
- LCOR (ligand dependent nuclear receptor corepressor)

Targets supported by Microarrays, PAR-CLIP, RNA-Seq (13):
ARPC1A CLOCK INPP5A MOB4 RAB11FIP2 RHOBTB3 RIMOC1 SUCO TMTC3 TSEN34 TSLIG3A TWSG1 ZCCHC14

Targets supported by Microarrays, PAR-CLIP, RNA-Seq, qCLASH (3):
SKP2, GNAQ, ATP1B1

Targets supported by Microarrays, PAR-CLIP, RNA-Seq, qCLASH, sRNA-Seq (1):
- TWF1 (twinfilin actin binding protein 1)

Targets supported by Microarrays, PAR-CLIP, RNA-Seq, sRNA-Seq (9):
SLC39A10 C5orf24 KIAA1191 MCFD2 TASOR2 BOD1 CLIC4 MANBAL PSMB5

Targets supported by Microarrays, PAR-CLIP, sRNA-Seq (4):
- DAG1 (dystroglycan 1)
- PNO1 (partner of NOB1 homolog)
- ATP2A2 (ATPase sarcoplasmic/endoplasmic reticulum Ca2+ transporting 2)
- ENAH (ENAH actin regulator)

Targets supported by Microarrays, RNA-Seq (25):
- ANLN (anillin, actin binding protein)
